Organism: Danio rerio
Source: ZFIN single-gene phenotypes, by affected structure or process
Aspect: zebrafish anatomy
Further genes annotated only to more specific terms: 7331

Genes whose perturbation gives this phenotype (41):
- apcdd1l (APC down-regulated 1 like): (increased distribution) WT + MO1-apcdd1l + MO4-tp53 ZDB-PUB-200423-9
- apoc2 (apolipoprotein C2): (triglyceride increased amount) apoc2<sd38/sd38> ZDB-PUB-150606-8; (cholesterol increased amount) apoc2<sd38/sd38> ZDB-PUB-150606-8
- cdh5 (cadherin 5): (decreased amount) cdh5<bw306/bw306> ZDB-PUB-150920-6
- cnbpa (CCHC-type zinc finger, nucleic acid binding protein a): (decreased amount) WT + MO2-cnbpa ZDB-PUB-130610-67
- coasy (Coenzyme A synthase): (decreased distribution) mw29Tg + MO1-coasy ZDB-PUB-161129-5
- csf3r (colony stimulating factor 3 receptor): (decreased amount) csf3r<mdu5/mdu5> ZDB-PUB-181127-16
- ctcf (CCCTC-binding factor (zinc finger protein)): (decreased amount) WT + MO3-ctcf ZDB-PUB-110207-26
- ctnnb2 (catenin, beta 2): (decreased distribution) AB + MO3-ctnnb2 ZDB-PUB-170823-5
- fabp3 (fatty acid binding protein 3, muscle and heart): (mitochondrial chromosome decreased amount) WT + MO1-fabp3 ZDB-PUB-130722-4
- fat1a (FAT atypical cadherin 1a): (increased distribution) WT + MO1-fat1a ZDB-PUB-090518-16
- flt4 (fms related receptor tyrosine kinase 4): (decreased distribution) flt4<um203/um203> ZDB-PUB-141224-21
- fmnl3 (formin like 3): (decreased distribution) fmnl3<um150/um150> ZDB-PUB-141224-21
- fosl2 (FOS like 2, AP-1 transcription factor subunit): (absent) fosl2<fb15/fb15> ZDB-PUB-160107-8; (absent) fosl2<fb16/fb16> ZDB-PUB-160107-8
- gid8b (GID complex subunit 8 homolog b (S. cerevisiae)): (decreased distribution) AB + MO1-gid8b ZDB-PUB-170823-5
- gpx4b (glutathione peroxidase 4b): (increased amount) gpx4b<ouc1/ouc1> ZDB-PUB-170318-5
- grk3 (G protein-coupled receptor kinase 3): (absent) grk3<i283/i283> ZDB-PUB-160427-5
- hsbp1b (heat shock factor binding protein 1b): (increased amount) WT + MO2-hsbp1b ZDB-PUB-140303-9; (increased amount) WT + MO1-hsbp1b ZDB-PUB-140303-9
- ints6 (integrator complex subunit 6): (aplastic) ints6<p18ahub> (AB/TU) ZDB-PUB-131204-11
- jmjd6 (jumonji domain containing 6, arginine demethylase and lysine hydroxylase): (spatial pattern) WT + MO2-jmjd6 ZDB-PUB-041008-11
- kdm6bb (lysine demethylase 6B b): (decreased amount) kdm6bb<b1307/b1307> ZDB-PUB-170405-6
- mecp2 (methyl CpG binding protein 2): (decreased amount) mecp2<fh232/fh232> ZDB-PUB-170108-5; (increased amount) mecp2<fh232/fh232> ZDB-PUB-170108-5
- mir142a (microRNA 142a): (increased amount) mir142a<ioz13/ioz13> ZDB-PUB-170214-237
- ndrg4 (NDRG family member 4): (absent) WT + CRISPR1-ndrg4 ZDB-PUB-161203-13
- nfe2l1a (nfe2 like bZIP transcription factor 1a): (glutathione disulfide decreased amount) TL + MO1-nfe2l1a ZDB-PUB-170607-5
- nfe2l1b (nfe2 like bZIP transcription factor 1b): (glutathione decreased amount) TL + MO1-nfe2l1b ZDB-PUB-170607-5; (glutathione disulfide decreased amount) TL + MO1-nfe2l1b ZDB-PUB-170607-5
- nfe2l2a (nfe2 like bZIP transcription factor 2a): (glutathione disulfide increased amount) TL + MO1-nfe2l2a ZDB-PUB-170607-5; (glutathione decreased amount) TL + MO1-nfe2l2a ZDB-PUB-170607-5
- nfe2l2b (nfe2 like bZIP transcription factor 2b): (glutathione disulfide increased amount) TL + MO1-nfe2l2b ZDB-PUB-170607-5; (glutathione disulfide decreased amount) TL + MO1-nfe2l2b ZDB-PUB-170607-5
- nr3c1 (nuclear receptor subfamily 3, group C, member 1 (glucocorticoid receptor)): (decreased amount) WT + MO2-nr3c1 ZDB-PUB-160709-6; (increased amount) WT + MO2-nr3c1 ZDB-PUB-160709-6
- pdgfra (platelet-derived growth factor receptor, alpha polypeptide): (decreased amount) pdgfra<sk16/sk16> ZDB-PUB-170119-4
- pdgfrb (platelet-derived growth factor receptor, beta polypeptide): (decreased distribution) pdgfrb<um148/um148> ZDB-PUB-141224-21
- piezo1 (piezo type mechanosensitive ion channel component 1 (Er blood group)): (decreased distribution) piezo1<um136/um136> ZDB-PUB-141224-21
- rdh10a (retinol dehydrogenase 10a): (decreased amount) WT + MO1-rdh10a + MO2-rdh10a + MO4-tp53 ZDB-PUB-150924-8
- rps14 (ribosomal protein S14): (central side mislocalised) rps14<zf626/zf626> (AB) ZDB-PUB-160525-11; (right side mislocalised) rps14<zf626/zf626> (AB) ZDB-PUB-160525-11
- scrib (scribble planar cell polarity protein): (increased distribution) WT + MO1-scrib ZDB-PUB-090518-16
- spop (speckle type BTB/POZ protein): (apoptotic) WT + MO1-spop ZDB-PUB-150917-5
- stk11 (serine/threonine kinase 11): (increased amount) stk11<gd15Gt/gd15Gt> ZDB-PUB-160608-6; (decreased amount) stk11<gd15Gt/+> ZDB-PUB-160608-6; (absent) stk11<gd15Gt/gd15Gt> ZDB-PUB-160608-6
- tpbg1b (trophoblast glycoprotein 1b): (increased amount) WT + MO1-tpbg1b ZDB-PUB-111129-1
- unm_sj40: (mislocalised) unm_sj40<sj40/sj40>; sj1Tg; y1Tg ZDB-PUB-170404-17
- vrtn (vertebrae development associated): (increased amount) vrtn<sdu1/sdu1> ZDB-PUB-170921-8; (decreased amount) vrtn<sdu1/sdu1> ZDB-PUB-170921-8
- vsx1 (visual system homeobox 1 homolog, chx10-like): (dorso-medial region disorganized) WT + MO2-vsx1 ZDB-PUB-140123-18
- wls (Wnt ligand secretion mediator): (absent) wls<c186/c186> (AB) ZDB-PUB-150628-4

Phenotype: anatomical structure
Zebrafish anatomical entity that has inherent 3D shape and is generated by coordinated expression of the organism's own genome.
Identifier: ZFA:0000037
Synonyms: anatomical structures
Parent terms: is a independent continuant; is a zebrafish anatomical entity
Child terms with annotated genes: extraembryonic structure (15); acellular anatomical structure (172); compound organ (5034); whole organism (7347); embryonic structure (906); organism subdivision (4720); portion of tissue (3311); multi-tissue structure (3971); anatomical group (6170); groove (54); anatomical conduit (105); cell (3146)
